Gene set: lung small cell carcinoma
Species: Homo sapiens
Database: Harmonizome dataset GWASdb SNP-Disease Associations
Description: A lung carcinoma that has_material_basis_in primitive-appearing cells that are smaller than normal cells. (Human Disease Ontology, DOID_5409)
Link: http://jjwanglab.org/gwasdb/gwasdb2/gwasdb2/go_trait/DOID:5409
Set type: disease
Association: gene-disease associations by manual GWAS curation
Measurement: genetic association by data aggregation from genome-wide association and other genetic association studies

Genes (58):
JAZF1 STXBP5 ODAD2 BCR PUS10 CACHD1 MAP3K5 MPP7 USP34 CSMD1 TRPM1 BBOX1 KDM1A ATP2A3 CYP39A1 PPEF1 TRPC7 EFCAB8 NAALADL2 APBA2 CREB3L2 DMD AHSA2P LINC01621 ATP6V0A4
TMEM255B SGCZ DNAH11 AGPAT3 HELQ KLF12 MAGI2 LOC440600 NPFFR2 PPME1 UBOX5 SLC24A3 UTP18 KCNMA1 SLC1A2 SLC8A1 PTCHD3 LAMA4 XPO1 MAGI1 CDH10 TACC2 TBC1D22A NEBL GSG1L
TSPAN9 LHFPL6 MAPK4 C3 F2RL2 CARD8 LGMN DEMA1
